# autosomal recessive osteopetrosis 7

Organism: Danio rerio
Source: Alliance of Genome Resources disease annotations
Evidence codes: IEA electronic annotation

An osteopetrosis characterized by autosomal recessive inheritance that has material basis in homozygous or compound heterozygous mutation in the TNFRSF11A gene on chromosome 18q21.

Associated genes (1):
- tnfrsf11a (tumor necrosis factor receptor superfamily, member 11a, NFKB activator): implicated via orthology, IEA based on TNFRSF11A (Hsa)

Identifier: DOID:0110946
Synonyms: autosomal recessive osteoclast-poor osteopetrosis with hypogammaglobulinemia; autosomal recessive osteopetrosis type 7; OPTB7; osteoclast-poor osteopetrosis with hypogammaglobulinemia; osteopetrosis-hypogammaglobulinemia syndrome
Parent terms: is a autosomal recessive disease; is a osteopetrosis; is a agammaglobulinemia
